GO term: medium-chain fatty acid biosynthetic process
Species: Candida albicans SC5314
Database: Gene Ontology annotations
Description: The chemical reactions and pathways resulting in the formation of a medium-chain fatty acid. A medium-chain fatty acid has an aliphatic tail containing 6 to 12 carbons.
Identifier: GO:0051792
Synonyms: medium chain fatty acid biosynthesis; medium chain fatty acid biosynthetic process; medium-chain fatty acid anabolism; medium-chain fatty acid biosynthesis; medium-chain fatty acid formation; medium-chain fatty acid synthesis
Parent terms: is a fatty acid biosynthetic process; is a medium-chain fatty acid metabolic process
Aspect: biological process
Evidence codes: IBA biological aspect of ancestor

Genes annotated directly (2):
- EHT1 (medium-chain fatty acid ethyl ester synthase/esterase): involved in, IBA
- CAALFM_C207410WA (putative carboxylic ester hydrolase): involved in, IBA
